sulfonylurea receptor activity
Rattus norvegicus, Gene Ontology annotations

Combining with sulfonylurea, and transmitting the signal from one side of the membrane to the other to initiate a change in cell activity.

Identifier: GO:0008281
Synonyms: sulphonylurea receptor activity
Parent terms: is a transmembrane signaling receptor activity
Aspect: molecular function
Evidence codes: IDA direct assay; IEA electronic annotation; TAS traceable author statement

Genes annotated directly (2):
- Abcc8 (ATP binding cassette subfamily C member 8): enables, IEA
- Abcc9 (ATP binding cassette subfamily C member 9): enables, TAS PMID:11967023; IDA PMID:8630239; IEA
